Organism: Homo sapiens
Source: Rat Genome Database disease ontology annotations
Evidence codes: EXP inferred from experiment; IAGP association of genotype and phenotype

Genes annotated directly (1):
- RFC1 (replication factor C subunit 1): EXP from CTD; IAGP from ClinVar; IAGP from OMIM; 4 more

Disease: cerebellar ataxia, neuropathy, and vestibular areflexia syndrome
A syndrome characterized by adult onset of features ranging from isolated sensory peripheral neuropathy to slowly progressive cerebellar ataxia, neuropathy, and vestibular areflexia that has material basis in homozygous or compound heterozygous pentanucleotide repeat expansion or truncation mutations in the RFC1 gene on chromosome 4p14. Additional associated features include cough and gastroesophageal reflux.
Identifier: DOID:0070148
Synonyms: CANVAS; CEREBELLAR ATAXIA WITH NEUROPATHY AND BILATERAL VESTIBULAR AREFLEXIA SYNDROME; hereditary sensory and autonomic neuropathy type 1B; hereditary sensory and autonomic neuropathy, type IB; hereditary sensory and autonomic neuropathy, type I, with cough and gastroesophageal reflux; hereditary sensory neuropathy type 1B
Parent terms: is a hereditary sensory and autonomic neuropathy; is a autosomal recessive disease; is a cerebellar ataxia; is a syndrome; is a gastroesophageal reflux disease; is a Bilateral Vestibulopathy; is a Cough
